# GABA-gated Chloride Ion Channel Activity (GO:0022851)

Organism: Homo sapiens
Source: Enrichr library GO Molecular Function 2026
Set type: genes annotated to a Gene Ontology molecular function
Resource: http://www.geneontology.org/

Genes (15):
GABRA1, GABRQ, GABRR3, GABRE, GABRP, GABRG2, GABRG3, GABRB1, GABRA2, GABRR1, GABRA3, GABRB2, GABRA5, GABRB3, GABRR2
